microRNA set: isoleucine catabolic process (GO:0006550)
Species: Mus musculus
Database: miEAA, GO Annotations indirect mature

microRNAs (24):
- mmu-miR-105
- mmu-miR-122-5p
- mmu-miR-127-3p
- mmu-miR-136-5p
- mmu-miR-150-5p
- mmu-miR-17-5p
- mmu-miR-1896
- mmu-miR-291a-3p
- mmu-miR-294-3p
- mmu-miR-295-3p
- mmu-miR-302a-3p
- mmu-miR-302b-3p
- mmu-miR-302d-3p
- mmu-miR-3064-5p
- mmu-miR-3085-3p
- mmu-miR-3087-3p
- mmu-miR-3113-5p
- mmu-miR-3470b
- mmu-miR-362-5p
- mmu-miR-380-3p
- mmu-miR-484
- mmu-miR-5123
- mmu-miR-5127
- mmu-miR-758-3p
